Organism: Aspergillus nidulans FGSC A4
Source: Gene Ontology annotations
Aspect: cellular component
Evidence codes: IBA biological aspect of ancestor; IEA electronic annotation

Genes annotated directly (2):
- atg1: part of, IEA
- atg13: part of, IBA; IEA

Genes annotated directly: part of, IBA (4):
ANIA_02280, ANIA_04832, atg11, atg17

GO term: Atg1/ULK1 kinase complex
A protein complex consisting of Atg1 (or Atg1 homologs e.g. ULK1, ULK2 in mammals) and Atg13 along with other proteins that regulate its function (e.g. Atg17 in yeast or RB1CC1(FIP200) in mammals). This complex has serine/threonine protein kinase activity and is involved in autophagosome formation.
Identifier: GO:1990316
Synonyms: ATG1 kinase complex; ATG1-ATG13 complex; ATG1/ULK1 signaling complex; Atg1p signalling complex; autophagy-initiation complex; ULK complex
Parent terms: is a serine/threonine protein kinase complex; part of cytoplasm
